VA11
Caenorhabditis elegans, Alliance of Genome Resources curated wild-type expression

Ventral cord motor neuron, innervates ventral body muscles

Identifier: WBbt:0004647
Parent terms: is a ventral cord neuron; is a VA neuron

Genes expressed here (44):
- exc-7 (RRM domain-containing protein): (newly molted young adult hermaphrodite Ce, expression assay) PMID:32550450
- sra-36 (G_PROTEIN_RECEP_F1_2 domain-containing protein): (L2 larva Ce, in situ reporter) PMID:28677525; (adult Ce, in situ reporter) PMID:28677525; 3 more
- ceh-41 (Homeobox domain-containing protein): (L4 larva Ce, in situ reporter) PMID:32814896
- unc-62 (Homeobox protein unc-62): (L4 larva Ce, in situ reporter) PMID:32814896
- unc-6 (Netrin unc-6): (Nematoda Life Stage, in situ reporter) PMID:8562088
- ceh-44 (Homeobox protein cut-like ceh-44): (L4 larva Ce, expression assay) PMID:32814896
- ceh-100 (Homeobox domain-containing protein): (L4 larva Ce, expression assay) PMID:32814896
- nmgp-1 (Neuronal Membrane GlycoProtein): (adult hermaphrodite Ce, in situ reporter) PMID:34816431
- ceh-30 (Homeobox protein ceh-30): (L4 larva Ce, in situ reporter) PMID:32814896
- acr-2 (Acetylcholine receptor subunit beta-type acr-2): (Nematoda Life Stage, in situ reporter) PMID:33378642
- ceh-89 (Homeodomain-only protein): (L4 larva Ce, expression assay) PMID:32814896
- unc-42 (Homeobox protein unc-42): (Nematoda Life Stage, immunohistochemistry) PMID:10207148
- dbl-1 (Protein dbl-1): (Nematoda Life Stage, in situ reporter) PMID:9847238
- flp-18 (SVPGVLRF-amide 3): (L3 larva Ce, in situ reporter) PMID:28677525; (L4 larva Ce, in situ reporter) PMID:28677525; 3 more
- vab-3 (Paired box protein 6 homolog): (L4 larva Ce, in situ reporter) PMID:32814896
- del-1 (Amiloride-sensitive sodium channel subunit alpha;Degenerin del-1): (L2 larva Ce, in situ reporter) PMID:28677525; (L3 larva Ce, in situ reporter) PMID:28677525; 2 more
- bnc-1 (Basonuclin zinc finger protein homolog): (adult Ce, expression assay) PMID:28677525; (larva Ce, expression assay) PMID:28677525
- lin-29 (C2H2-type domain-containing protein;Zinc finger transcription factor lin-29): (Nematoda Life Stage, immunohistochemistry) PMID:9986728
- cho-1 (High-affinity choline transporter 1): (Nematoda Life Stage, in situ reporter) PMID:26705699
- ceh-38 (Homeobox protein ceh-38;One cut domain family member): (L4 larva Ce, in situ reporter) PMID:32814896
- cfi-1 (AT-rich interactive domain-containing protein cfi-1): (larva Ce, in situ reporter) PMID:28677525; (adult Ce, in situ reporter) PMID:28677525
- pag-3 (Zinc finger protein GFI1 homolog pag-3): (Nematoda Life Stage, in situ reporter) PMID:9169852; (Nematoda Life Stage, immunohistochemistry) PMID:11923211
- ceh-13 (Homeobox protein ceh-13): (L4 larva Ce, in situ reporter) PMID:32814896
- ceh-82 (Homeobox domain-containing protein): (L4 larva Ce, in situ reporter) PMID:32814896
- ceh-20 (Homeobox protein ceh-20): (L4 larva Ce, expression assay) PMID:32814896
- avr-15 (Ig-like domain-containing protein;Neurotransmitter-gated ion-channel transmembrane domain-containing protein): (L3 larva Ce, in situ reporter) PMID:28677525; (L4 larva Ce, in situ reporter) PMID:28677525; 1 more
- nsy-7 (Transcription factor nsy-7): (L4 larva Ce, in situ reporter) PMID:32814896
- ceh-48 (One cut domain family member): (L4 larva Ce, in situ reporter) PMID:32814896
- ceh-21 (Homeobox protein ceh-21): (L4 larva Ce, in situ reporter) PMID:32814896
- mab-5 (Homeobox protein mab-5): (L4 larva Ce, in situ reporter) PMID:32814896; (Nematoda Life Stage, in situ reporter) PMID:35226663
- unc-4 (Homeobox protein unc-4): (L4 larva Ce, expression assay) PMID:32814896
- ceh-39 (Homeobox protein ceh-39): (L4 larva Ce, in situ reporter) PMID:32814896
- lin-39 (Homeobox protein lin-39): (Nematoda Life Stage, expression assay) PMID:31902393
- ant-1.4 (ADP/ATP translocase): (Nematoda Life Stage, in situ reporter) PMID:18498090
- ceh-88 (Homeobox domain-containing protein): (L4 larva Ce, in situ reporter) PMID:32814896
- ceh-58 (Homeobox domain-containing protein): (L4 larva Ce, expression assay) PMID:32814896
- ceh-74 (Homeobox domain-containing protein): (L4 larva Ce, in situ reporter) PMID:32814896
- unc-17 (Vesicular acetylcholine transporter unc-17): (Nematoda Life Stage, in situ reporter) PMID:26705699
- zfh-2 (Zinc Finger and Homeobox;Zinc finger homeobox protein 4;Zinc finger protein): (L4 larva Ce, expression assay) PMID:32814896
- ace-2 (Carboxylic ester hydrolase): (Nematoda Life Stage, in situ reporter) PMID:26705699
- ceh-18 (Homeobox protein ceh-18;POU domain protein): (L4 larva Ce, in situ reporter) PMID:32814896
- ant-1.3 (ADP/ATP translocase): (Nematoda Life Stage, in situ reporter) PMID:18498090
- lin-41 (Protein lin-41): (Nematoda Life Stage, expression assay) PMID:35622497
- mec-3 (Mechanosensory protein 3): (L4 larva Ce, in situ reporter) PMID:32814896
